Organism: Homo sapiens
Source: miEAA, miRTarBase mature

microRNAs (6):
- hsa-miR-155-5p
- hsa-miR-944
- hsa-miR-328-3p
- hsa-miR-215-5p
- hsa-miR-192-5p
- hsa-miR-3161

microRNA set: SLC25A40
